Organism: Drosophila melanogaster
Source: FlyBase phenotype annotations (phenotypic class, or the anatomical structure affected)

Genes whose perturbation gives this phenotype (6):
- Papss (PAPS synthetase): Papss<2> (embryonic stage) PMID:40985336
- LanA (Laminin A): LanA<160> PMID:8787736; LanA<25> PMID:8787736; LanA<9-32> PMID:21387145; 3 more
- LanB1 (LanB1): LanB1<S0733> PMID:24935095
- wb (wing blister): wb<SF25> PMID:21387145
- LanB2 (Laminin B2): LanB2<knod> PMID:21387145
- for (foraging): for<02> (pupal stage) PMID:26440503

Phenotype: extracellular matrix
